nucleotide-binding domain, leucine rich repeat containing receptor signaling pathway
Macaca mulatta, Gene Ontology annotations

The series of molecular signals initiated by a ligand binding to a nucleotide-binding domain, leucine rich repeat containing receptor (NLR), and ending with the regulation of a downstream cellular process. NLRs are cytoplasmic receptors defined by their tripartite domain architecture that contains: a variable C-terminus, a middle nucleotide-binding domain, and a LRR domain that is variable in the repeats composition and number.

Identifier: GO:0035872
Synonyms: NLR signaling pathway; nucleotide-binding domain leucine-rich repeat containing receptor signaling pathway; nucleotide-binding domain, leucine rich repeat containing receptor signal transduction; nucleotide-binding domain, leucine rich repeat containing receptor signal transduction pathway; nucleotide-binding domain, leucine rich repeat containing receptor signalling pathway
Parent terms: is a cytoplasmic pattern recognition receptor signaling pathway
Child terms with annotated genes: nucleotide-binding oligomerization domain containing 1 signaling pathway (3); nucleotide-binding oligomerization domain containing 2 signaling pathway (6)
Aspect: biological process
Evidence codes: IEA electronic annotation

Genes annotated directly (1):
- RNF34 (ring finger protein 34): involved in, IEA

Further genes annotated to more specific terms (7):
IRF5, XIAP, RIPK2, OTULIN, INAVA, LACC1, NOD1
